microRNA set: GO0002675 positive regulation of acute inflammatory response
Species: Mus musculus
Database: miEAA, miRWalk GO mature

microRNAs (2):
- mmu-miR-142a-3p
- mmu-miR-223-3p
